Relations of Homo sapiens DIO2 in curated interaction databases, through Pathway Commons

DIO2 interacts with APC2 (HPRD) [PMID 12865408]; CUL5 (BioGRID) [PMID 15965468]; ELAVL1 (BioGRID) [PMID 19322201]; ELOB (BioGRID) [PMID 15965468]; ELOC (BioGRID) [PMID 15965468]; MARCHF6 (BioGRID) [PMID 19651899, 25074266]; PSMD4 (BioGRID) [PMID 24196352]; RBX1 (BioGRID) [PMID 15965468]; SYNJ2BP (BioGRID) [PMID 31536960]; TOMM22 (BioGRID) [PMID 31536960]; TRIM25 (BioGRID) [PMID 29117863]; UBE2G1 (BioGRID) [PMID 12933904, 17452445]; UBE2J1 (BioGRID) [PMID 12933904]; USP20 (BioGRID/HPRD) [PMID 12865408]; USP33 (BioGRID) [PMID 12865408, 17452445, 24196352]; VCP (BioGRID) [PMID 24196352]; WSB1 (BIND/BioGRID) [PMID 15965468, 17452445, 25074266].